GO term: ATPase-coupled L-glutamine transmembrane transporter activity
Species: Escherichia coli K-12
Database: Gene Ontology annotations
Description: Enables the transfer of a solute or solutes from one side of a membrane to the other according to the reaction: L-glutamine(out) + ATP + H2O = L-glutamine(in) + ADP + phosphate + H+.
Identifier: GO:0015599
Parent terms: is a L-glutamine transmembrane transporter activity; is a ATPase-coupled polar amino acid-transporter activity; is a ATPase-coupled carboxylic acid transmembrane transporter activity
Aspect: molecular function
Evidence codes: NAS non-traceable author statement

Complexes and other annotated entities (1):
- Glutamine ABC transporter complex: enables, NAS PMID:30239791
